ZFP90 (ZFP90 zinc finger protein)
Homo sapiens, ChEA3 tissue library, liver

Content: genes co-expressed with the factor in samples of this tissue

Co-expressed genes (300):
AC092835.2, RP11-266K4.1, SCAMP1, HAPSTR1, DEFB109D, RPSAP41, BMS1P4, RP11-123K3.4, ULK4P2, STRIP1, C1QTNF9B, RP11-322E11.6, ZNF705EP, H3P4, CTD-2666L21.1, PCBP2P1, FAM91A3P, PPP1R2, YTHDF3, MIPEPP3, HCG22, AC005779.2, AC010642.2, FAM25A, ANKRD7,
HSFY2, ZNF512, XX-FW81066F1.2, CTD-2547E10.6, VPS11, ST3GAL1P1, RP11-382B18.5, SPINK7, BP-2171C21.2, BMS1P21, RP11-403I13.4, CCDC179, AL365273.1, UBE2L2, RP11-403I13.9, PTCHD3P1, RP11-84A14.6, TSSK1B, RP11-741G21.1, RP11-157L3.6, AC007228.8, RP11-407P15.1, CCPG1, GPR79P, RP11-343C2.7,
API5P2, RP5-937E21.8, RP11-508N22.9, RP13-210D15.4, SCGB1A1, PGBD4P3, TRIM26BP, TEX12, PSPC1P1, RP11-15B24.3, RP11-343C2.9, PPP1R2P2, ST13P5, CLCA4, RP11-303G3.6, RP11-369J21.13, SLC30A5, RP11-307N16.6, AC018804.6, AC007389.1, IDI2, CTD-2285G11.1, GLUD1P6, LRRC77P, RP4-614O4.11,
ENPP7P4, ZNF705A, AC092798.2, AC243587.1, HMGN2P5, RP11-475I24.9, MUC22, RP11-23J9.6, RP11-58C22.1, RP11-100G15.12, CALML3, HNRNPA1P62, PCBP2, PARGP1, CLDN34, RP11-346J10.2, RP3-465N24.5, RP11-23J9.7, RP11-342A23.1, OR2A1, CTD-2313N18.7, SMURF2P1, RP11-73B2.6, MRPL35P3, BMS1P7,
RPL13P6, CLCP1, FAM91A1, PFN1P3, FADS2B, OR2C3, RP11-885B4.2, RP11-274B21.13, SVIL2P, RPL23AP34, MED28P7, AC023908.1, AC000095.12, SUGT1P1, RPS21P4, AC018735.1, RP11-25H11.1, HNRNPA1P7, H3-7, AC010547.9, RPL23AP51, PFN1P6, ASB15, RBBP4P2, RP11-77K12.5,
IMPA1P1, PSMB3P2, OR5AK2, CH17-478G19.2, FAM238A, RP11-1221G12.2, CCL27, RP11-128B16.5, OR6M3P, RP11-69H7.2, ADRB3, NUS1P2, AC213203.1, SLC6A21P, CSNK1G1, FAM25BP, OFD1P6Y, LMAN1L, RP11-553K23.2, RP11-98L12.2, GNRHR, RP11-505K9.4, AF011889.5, IFITM4P, SIGLEC22P,
AP002884.2, ADAM20P1, RP11-697N18.3, GCSHP3, RP11-212P7.1, ANTXRLP1, RP11-206L10.8, CEP164P1, RP11-478C6.2, RP11-795F19.5, RP11-236F9.2, ZP3RP, ATE1OSP, RP11-605P22.1, ULK4P1, DCP1A, FGF10, ZNF518A, CTD-2207L17.1, BMS1P3, CFAP99, WASHC2FP, HMGN2P28, RP11-727A23.1, GOLGA8M,
HNRNPCP2, CTC-490E21.12, ANKRD20A17P, RP11-403P17.5, OR5BT1P, RP11-10G12.2, HMGN2P38, CASP8AP2, CA5B, CTC-312O10.2, LINC00674, DEFB109B, PFN1P4, CSNK2A3, ESRRAP2, AC130709.1, OR5BK1P, TRGV1, PKD1L3, RP11-330M2.4, ADAD2, RP3-454G6.2, AC004381.8, RP11-6B6.3, ENPP7P1,
FAM238B, SEC22B, RP11-248C1.3, C5orf67, SPTLC1P1, LA16C-306E5.2, MYLK4, PRIM2, RP11-848P1.9, ERICH6, MT1CP, TSSK2, LIAT1, PARG, RSU1P3, FBP2, PPIEL, GLUD1P3, RP11-702H23.2, RP11-214K3.25, UBXN8, HMGN2P27, AC025263.3, RP11-27I1.4, NFATC3,
RP11-453E17.3, RP11-55J15.2, BMS1P2, ZFP92, RP11-467J12.4, RP11-353N4.5, DEFB109A, GJA9, EEF1DP2, HSD3BP5, GS1-259H13.13, OR5AK1P, AC144568.4, CSPG4P11, RP11-50E11.2, RP4-777O23.3, CHRNB2, OR6U2P, AC093724.2, AC073135.8, CICP6, RP11-104G3.2, FXYD6-FXYD2, RP11-143H17.1, LINC03124,
CD99P1, RP11-1281K21.2, RP1-37E16.12, AC009120.3, RP5-1065J22.4, NBPF5P, AC016582.2, RNF2P1, PDZK1P1, RAB40A, RP5-1173I20.1, CRNN, ZNRF2P2, RP11-74C1.2, C3orf80, OR10J7P, COX7BP2, RP11-574E24.3, PDE4DIPP4, RP11-848G14.2, AC010091.1, KIAA0040, PDXDC1, RP11-643G16.4, SUGT1P3,
GLUD1P2, PPP1R2B, DYNLRB2, RP11-295H24.3, RCN1, TPTE2P5, RP11-611O2.3, SAA2-SAA4, VN1R34P, RP11-723O4.3, HMGB3P20, RP11-360D2.1, DPPA2P3, RP11-458D21.5, AC093642.5, NUP210P3, RAB40AL, ABCB1, RAB28P5, RP11-119D9.4, GPN1, KRT78, CCDC150P1, PTMAP4, ABHD16A
